# inviable elongated vegetative cell with central constriction

Organism: Schizosaccharomyces pombe
Source: PomBase single-locus phenotype annotations

A cell morphology phenotype observed in the vegetative growth phase of the life cycle in which a cell is inviable, is longer than normal and has an abnormal shape featuring a constriction at the center of the cell, corresponding to the cell division site. In some such cells, the diameter at the ends is much greater than in wild-type cells.

Genes whose perturbation gives this phenotype (3):
- cdc3 (profilin): cdc3+ (wild_type, Overexpression, microscopy) PMID:8207058; cdc3delta (deletion, microscopy) PMID:8207058; cdc3-124 (amino_acid_mutation, microscopy) PMID:8207058
- cdc4 (myosin II light chain cdc4): cdc4+ (wild_type, Knockdown, microscopy) PMID:7622565
- cdc8 (tropomyosin): cdc8-27 (amino_acid_mutation, Not assayed or wild type, microscopy) PMID:11952834; cdc8+ (wild_type, Knockdown, microscopy) PMID:11952834

Identifier: FYPO:0000779
Synonyms: inviable elongated cell with central constriction during vegetative growth; inviable elongated swollen vegetative cell with constricted region at cell division site; lethal; elongated vegetative cell with central constriction
Parent terms: is a elongated aseptate vegetative cell; is a elongated vegetative cell with central constriction
